Naive T(Th0) cell, Blood vessel
Homo sapiens, CellMarker 2.0

Cell Ontology: CL:0000898
Papers: Progressive Depletion of B and T Lymphocytes in Patients with Ataxia Telangiectasia: Results of the Italian Primary Immunodeficiency Network. Journal of clinical immunology 2022 (PMID 35257272)
Tissue: Blood vessel
Condition: normal

Marker genes (3):
- CD8A (CD8 subunit alpha): reported as CD8; experiment (PMID 35257272)
- CD4 (CD4 molecule): experiment (PMID 35257272)
- CD45RA: experiment (PMID 35257272)
